# Ferguson-Bonni neurodevelopmental syndrome

Organism: Homo sapiens
Source: GenCC gene-disease validity submissions

Genes (1):
- ANAPC7 (anaphase promoting complex subunit 7): strong (autosomal recessive, Labcorp Genetics (formerly Invitae)) PMID:34942119; moderate (autosomal recessive, PanelApp Australia) PMID:34942119

Identifier: MONDO:0859220
